Transcription factor: ZNF41 (zinc finger protein 41)
Species: Homo sapiens
Database: ChEA3 tissue library, other lower GI
Content: genes co-expressed with the factor in samples of this tissue

Co-expressed genes (300):
MFAP3, ZFP28, RPRD1A, ZBTB1, FHIP2A, SLC35A5, HAUS6, ZBTB33, WDR26, PLEKHA8, ATF2, ZNF17, RASA1, ZNF146, TMED8, ZBTB11, MAP4K5, MANEA, RBAK, ATAD1, TENT2, RMP64, YTHDC2, SIRT1, ZNF75D,
TRAPPC13, GABPA, SNX14, CBR4, CCNJ, FBXO11, TNKS2, MINDY3, C2CD5, ADAM10, RAB11FIP2, TIGD7, LATS1, BTBD1, RB1, ZXDB, RC3H2, ZNF12, KLHL9, MYSM1, MBTD1, POT1, INTS2, MAP3K7, CRYZP1,
GNPDA2, CHIC1, USO1, TRIM23, MARCHF7, ZNF699, NFAT5, AP1G1, ALG10B, FBXL3, ZNF655, LTN1, ZBTB26, RANBP6, RP11-192M23.1, PDE6C, SMARCAD1, TASOR, PRMT3, ZNF25, CLOCK, TAS2R20, CDH12P2, PRDM10, FRS2,
AFF4, MSL2, LYSMD3, NUFIP2, CHUK, FKTN, MAP3K2, CEP120, MOSPD2, PRKAR1A, BPNT2, ERI1, MFN1, ZNF354C, ZNF441, ZNF780B, PRKD3, CNOT6, MIS12, KANSL1L, FBXO30, TMEM106B, PTAR1, RNF139, TRIM33,
DDX6, BNIP2, PAN3, SOS1, PAXBP1, CANX, IGIP, SS18, CALM2P2, POGLUT1, EFCAB7, MAP4K3, TRMT1L, DIMT1, TMEM184C, UBA3, NFYA, SMAD4, SLC30A6, TRAPPC6B, MTMR7, TAS2R14, ZC3H7A, WDR36, FAM13B,
ZNF107, LEMD3, NR1D2, AKAP11, DDX3X, TSSK4, TADA1, PAPOLA, RBBP9, BRAF, STRN, PDCD6IP, BMI1, WDR35, CLK4, MEX3C, IDE, HNRNPU, AGPS, PTPN11, PURB, RPS6KB1, UBE2D3, GPR180, MAPK8,
ZNF33A, C5orf22, IPO11, RCOR3, CTC-493P15.2, GUF1, MARCHF5, DIS3, RBM27, ZHX1, RBM26, WDR5B, ZNF184, MTFR1, DMTF1, RNF38, TRPC1, UBA6, SMC6, POLR2B, LARP4, HCFC2, FAM8A1, MTX3, RBM18,
USPL1, TAF1A, ZFX, ERGIC2, PRKCI, NUP54, GTF2A1, NCOA3, SMARCA5, VPS54, CPNE3, TUBE1, ZNF510, HSPA13, UBE4A, DCAF17, SOCS4, TCAIM, ITCH, SCFD1, GOLT1B, ZNF654, FBXO3, DCLRE1A, OSBPL9,
UHMK1, PPP2R5E, ZBTB6, UBE3A, IPO8, COG3, ETAA1, SF3B1, MIER3, FBXO28, ABCA11P, CACNA2D1, ZBTB41, NMD3, ZNF24, TMX3, LONRF1, NRAS, KATNAL1, BLZF1, DCUN1D4, DPY19L2P1, XPO4, AACSP1, PFN1P2,
SEPTIN2, BCLAF1, CBFB, ZBTB44, NEDD1, IMPACT, EXOC8, PPM1A, CGGBP1, TRMT5, KLHL7, POLR2M, ZDHHC17, PCNX4, ZNF112, ATP2C1, OSBPL11, SLC36A4, RALGAPB, ZFP62, EPC2, UBA5, PPP3CB, ZNF182, DDX17,
ZNF736, RNF138, CAPN7, BTBD10, TLK1, MED23, SACM1L, ZMYM2, UBQLN1, ZBTB21, PCMTD1, RANBP2, PRPS1P2, ZNF181, CDC27, GTF2H2C_2, OTUD4, ZNF721, OXR1, ZNF700, EPS15, G3BP1, UBXN2B, CCNT1, FMR1,
ZKSCAN8, GLYAT, SLC30A9, PAIP1, ZNF248, SLC71A1, ZNF443, PCMTD2, LANCL1, TAF5, PPP3R1, SCYL2, OPA1, CAMSAP2, AC005517.3, TMED2, ZFP1, PAQR3, RP11-474D14.2, POLI, CHML, DNAJB14, SYNCRIP, RC3H1, IPO7
